vulval muscle (part 2 of 2)
Caenorhabditis elegans, Alliance of Genome Resources curated wild-type expression

muscle associated with hermaphrodite vulva.

Identifier: WBbt:0005821
Parent terms: is a hermaphrodite-specific anatomical entity; is a non-striated muscle; is a body muscle cell; part of egg-laying apparatus
Child terms with annotated genes: vm1 (21); vm2 (12)

Genes expressed here, continued:
- mlc-2: (Nematoda Life Stage, RNA in situ) PMID:9799259
- mlc-3: (Nematoda Life Stage, in situ reporter) PMID:15338614; (Nematoda Life Stage, in situ reporter) PMID:21611156
- mlp-1: (Nematoda Life Stage, in situ reporter) PMID:21611156; (Nematoda Life Stage, in situ reporter) PMID:15338614
- mnk-1: (Nematoda Life Stage, in situ reporter) PMID:25851606
- moc-1: (Nematoda Life Stage, in situ reporter) PMID:15338614
- molo-1 (MOLO1 domain-containing protein): (Nematoda Life Stage, in situ reporter) PMID:22922783
- mpz-1 (PDZ domain-containing protein): (Nematoda Life Stage, in situ reporter) PMID:30417267; (Nematoda Life Stage, in situ reporter) PMID:16890216
- mrp-2: (Nematoda Life Stage, in situ reporter) PMID:15338614
- mrpl-18: (Nematoda Life Stage, in situ reporter) PMID:17244357
- mstr-1: (Nematoda Life Stage, in situ reporter) PMID:15338614
- mthf-1: (Nematoda Life Stage, in situ reporter) PMID:15338614
- mvk-1: (Nematoda Life Stage, in situ reporter) PMID:15338614
- myo-3: (Nematoda Life Stage, immunohistochemistry) PMID:3320053; (Nematoda Life Stage, in situ reporter) PMID:17848203
- myrf-1: (Nematoda Life Stage, in situ reporter) PMID:15338614
- nab-1: (Nematoda Life Stage, in situ reporter) PMID:16049479
- nape-1: (Nematoda Life Stage, in situ reporter) PMID:25423491
- nape-2: (Nematoda Life Stage, in situ reporter) PMID:25423491
- nas-22 (Zinc metalloproteinase nas-22): (Nematoda Life Stage, in situ reporter) PMID:15338614
- nas-27: (Nematoda Life Stage, in situ reporter) PMID:15338614
- nas-32: (Nematoda Life Stage, in situ reporter) PMID:20109220
- nas-39 (Zinc metalloproteinase nas-39): (Nematoda Life Stage, in situ reporter) PMID:15338614; (Nematoda Life Stage, in situ reporter) PMID:20109220
- nca-2: (Nematoda Life Stage, in situ reporter) PMID:17350263
- ncs-4: (Nematoda Life Stage, in situ reporter) PMID:25653349
- ncs-7: (Nematoda Life Stage, in situ reporter) PMID:25653349
- ncx-2: (Nematoda Life Stage, in situ reporter) PMID:23893482
- ndk-1: (Nematoda Life Stage, in situ reporter) PMID:15338614
- nduf-9: (Nematoda Life Stage, in situ reporter) PMID:15338614
- ndx-1: (Nematoda Life Stage, in situ reporter) PMID:21611156; (Nematoda Life Stage, in situ reporter) PMID:17848203
- nfi-1: (Nematoda Life Stage, in situ reporter) PMID:18651662
- nhl-1: (Nematoda Life Stage, in situ reporter) PMID:15338614
- nhr-18: (Nematoda Life Stage, in situ reporter) PMID:17244357
- nhr-22 (Nuclear hormone receptor family member nhr-22): (Nematoda Life Stage, in situ reporter) PMID:18629017
- nhr-40: (Nematoda Life Stage, in situ reporter) PMID:16920335
- nhr-76: (Nematoda Life Stage, in situ reporter) PMID:10545240
- nkcc-1: (Nematoda Life Stage, in situ reporter) PMID:25644702
- nlp-9 (Neuropeptide-Like Protein): (Nematoda Life Stage, in situ reporter) PMID:11717458
- nmt-1: (Nematoda Life Stage, in situ reporter) PMID:15338614
- nmy-1: (Nematoda Life Stage, in situ reporter) PMID:15338614
- nol-6: (Nematoda Life Stage, in situ reporter) PMID:15338614
- nono-1: (Nematoda Life Stage, in situ reporter) PMID:15338614; (Nematoda Life Stage, in situ reporter) PMID:21611156
- nra-2: (Nematoda Life Stage, in situ reporter) PMID:19609303
- nra-4: (Nematoda Life Stage, in situ reporter) PMID:15338614; (Nematoda Life Stage, in situ reporter) PMID:19609303
- nstp-4: (Nematoda Life Stage, in situ reporter) PMID:17652078; (Nematoda Life Stage, in situ reporter) PMID:15338614
- ntfc-1: (Nematoda Life Stage, in situ reporter) PMID:15338614
- ntl-2.1: (Nematoda Life Stage, in situ reporter) PMID:15338614
- nucb-1: (Nematoda Life Stage, in situ reporter) PMID:18629017
- nud-2: (Nematoda Life Stage, in situ reporter) PMID:16996038
- numr-1: (Nematoda Life Stage, in situ reporter) PMID:20501697
- numr-2: (Nematoda Life Stage, in situ reporter) PMID:20501697
- obr-4: (Nematoda Life Stage, in situ reporter) PMID:15338614
- oga-1 (protein O-GlcNAcase): (Nematoda Life Stage, in situ reporter) PMID:15338614; (Nematoda Life Stage, in situ reporter) PMID:20576486
- ogdh-1: (Nematoda Life Stage, in situ reporter) PMID:15338614
- ost-1: (Nematoda Life Stage, in situ reporter) PMID:15338614; (Nematoda Life Stage, in situ reporter) PMID:8257796; 2 more
- ostd-1: (Nematoda Life Stage, in situ reporter) PMID:15338614
- paa-1: (Nematoda Life Stage, in situ reporter) PMID:15338614
- pad-1: (Nematoda Life Stage, in situ reporter) PMID:15338614
- paqr-1: (Nematoda Life Stage, in situ reporter) PMID:21712952; (Nematoda Life Stage, in situ reporter) PMID:15338614
- pat-10: (Nematoda Life Stage, in situ reporter) PMID:10402470; (Nematoda Life Stage, immunohistochemistry) PMID:10402470
- pat-2: (Nematoda Life Stage, in situ reporter) PMID:15338614
- pat-3: (Nematoda Life Stage, immunohistochemistry) PMID:7744961
- pat-4: (Nematoda Life Stage, in situ reporter) PMID:12015115; (Nematoda Life Stage, in situ reporter) PMID:15338614
- pat-6: (Nematoda Life Stage, immunohistochemistry) PMID:12781130
- pcdr-1 (Melatonin receptor pdcr-1): (Nematoda Life Stage, in situ reporter) PMID:30692178
- pck-2: (Nematoda Life Stage, in situ reporter) PMID:15338614
- pcm-1: (Nematoda Life Stage, in situ reporter) PMID:18977240
- pcs-1 (Glutathione gamma-glutamylcysteinyltransferase): (Nematoda Life Stage, in situ reporter) PMID:20221439
- pde-2: (Nematoda Life Stage, in situ reporter) PMID:15338614
- pdhk-2: (Nematoda Life Stage, in situ reporter) PMID:16049479
- peli-1: (Nematoda Life Stage, in situ reporter) PMID:15338614
- pept-2: (Nematoda Life Stage, in situ reporter) PMID:12939266
- pezo-1: (Nematoda Life Stage, in situ reporter) PMID:34854875; (Nematoda Life Stage, in situ reporter) PMID:35100363
- pfd-1: (Nematoda Life Stage, in situ reporter) PMID:18062952
- pfd-3: (Nematoda Life Stage, in situ reporter) PMID:18062952
- pfd-5: (Nematoda Life Stage, in situ reporter) PMID:18062952
- pfd-6: (Nematoda Life Stage, in situ reporter) PMID:18062952
- pgm-1: (Nematoda Life Stage, in situ reporter) PMID:15338614
- pgp-3 (Multidrug resistance protein pgp-3): (Nematoda Life Stage, in situ reporter) PMID:15338614
- phaf-1 (PHAF1 protein T01G9.2): (adult Ce, in situ reporter) PMID:38869949
- pkn-1: (Nematoda Life Stage, in situ reporter) PMID:21611156; (Nematoda Life Stage, in situ reporter) PMID:21277858
- plx-1: (Nematoda Life Stage, in situ reporter) PMID:15338614
- pnc-1: (Nematoda Life Stage, in situ reporter) PMID:19820182
- pnk-4: (Nematoda Life Stage, in situ reporter) PMID:15338614
- ppfr-1: (Nematoda Life Stage, in situ reporter) PMID:20226079
- ppk-1: (Nematoda Life Stage, in situ reporter) PMID:17475243
- ppk-2: (Nematoda Life Stage, in situ reporter) PMID:15338614
- ppk-3: (Nematoda Life Stage, in situ reporter) PMID:17612406
- pptr-2: (Nematoda Life Stage, in situ reporter) PMID:15338614
- pqbp-1.1: (Nematoda Life Stage, in situ reporter) PMID:15338614
- prdx-2: (Nematoda Life Stage, in situ reporter) PMID:15338614; (Nematoda Life Stage, in situ reporter) PMID:25640076
- prel-1 (PRELI/MSF1 domain-containing protein): (Nematoda Life Stage, in situ reporter) PMID:15338614
- prmt-1: (Nematoda Life Stage, in situ reporter) PMID:21611156; (Nematoda Life Stage, in situ reporter) PMID:15338614
- ptb-1: (Nematoda Life Stage, in situ reporter) PMID:15338614
- ptl-1: (Nematoda Life Stage, in situ reporter) PMID:21611156; (Nematoda Life Stage, in situ reporter) PMID:15338614
- puf-9 (PUM-HD domain-containing protein): (Nematoda Life Stage, in situ reporter) PMID:17412319
- pxn-1: (Nematoda Life Stage, in situ reporter) PMID:25475546
- pxn-2: (Nematoda Life Stage, in situ reporter) PMID:20876652
- pyk-1: (Nematoda Life Stage, in situ reporter) PMID:15338614
- qua-1: (Nematoda Life Stage, in situ reporter) PMID:15338614
- R02E4.1: (Nematoda Life Stage, in situ reporter) PMID:16480708
- R07E5.7: (Nematoda Life Stage, in situ reporter) PMID:21611156; (Nematoda Life Stage, in situ reporter) PMID:15338614
- R07G3.8: (Nematoda Life Stage, in situ reporter) PMID:15338614
- R12E2.11: (Nematoda Life Stage, in situ reporter) PMID:19645718
- rab-1: (Nematoda Life Stage, in situ reporter) PMID:15338614
- rab-6.2: (Nematoda Life Stage, in situ reporter) PMID:15338614; (Nematoda Life Stage, in situ reporter) PMID:22213799
- rabi-1: (Nematoda Life Stage, in situ reporter) PMID:11997343; (Nematoda Life Stage, in situ reporter) PMID:16717278
- rap-2: (Nematoda Life Stage, in situ reporter) PMID:15338614
- rbm-28: (Nematoda Life Stage, in situ reporter) PMID:15338614
- rcan-1: (Nematoda Life Stage, in situ reporter) PMID:12684004
- repo-1: (Nematoda Life Stage, in situ reporter) PMID:15338614
- rer-1: (Nematoda Life Stage, in situ reporter) PMID:15338614
- rgs-1: (Nematoda Life Stage, in situ reporter) PMID:15338614
- rheb-1: (all stages Ce, in situ reporter) PMID:29515755
- rig-6: (Nematoda Life Stage, in situ reporter) PMID:19341471
- rnf-145: (Nematoda Life Stage, in situ reporter) PMID:15338614
- rnr-1: (Nematoda Life Stage, in situ reporter) PMID:15338614
- rol-3: (Nematoda Life Stage, in situ reporter) PMID:15338614
- rom-1: (Nematoda Life Stage, in situ reporter) PMID:15338614
- rpl-10L: (Nematoda Life Stage, in situ reporter) PMID:15338614
- rpl-12: (Nematoda Life Stage, in situ reporter) PMID:15338614
- rpl-17: (Nematoda Life Stage, in situ reporter) PMID:15338614
- rpl-19: (Nematoda Life Stage, in situ reporter) PMID:15338614
- rpl-24: (Nematoda Life Stage, in situ reporter) PMID:15338614
- rpl-34: (Nematoda Life Stage, in situ reporter) PMID:15338614
- rpn-8: (Nematoda Life Stage, in situ reporter) PMID:15338614
- rps-4: (Nematoda Life Stage, in situ reporter) PMID:15338614
- rpy-1 (43 kDa receptor-associated protein of the synapse homolog): (Nematoda Life Stage, in situ reporter) PMID:15338614
- rsbp-1: (Nematoda Life Stage, in situ reporter) PMID:22629462; (Nematoda Life Stage, in situ reporter) PMID:19923320; 1 more
- rskn-2: (Nematoda Life Stage, in situ reporter) PMID:15338614
- rsp-1: (Nematoda Life Stage, in situ reporter) PMID:15338614
- rsp-8: (Nematoda Life Stage, in situ reporter) PMID:15338614
- rsu-1: (adult Ce, in situ reporter) PMID:27307240; (Nematoda Life Stage, expression assay) PMID:27307240
- rtcb-1: (Nematoda Life Stage, in situ reporter) PMID:15338614
- rtfo-1: (Nematoda Life Stage, in situ reporter) PMID:15338614; (Nematoda Life Stage, in situ reporter) PMID:21611156
- sahd-1: (Nematoda Life Stage, in situ reporter) PMID:15338614
- sca-1: (Nematoda Life Stage, in situ reporter) PMID:11559701
- scav-2: (Nematoda Life Stage, in situ reporter) PMID:15338614
- scav-3: (Nematoda Life Stage, in situ reporter) PMID:15338614
- scpl-1 (CTD small phosphatase-like protein 1): (Nematoda Life Stage, in situ reporter) PMID:18337465
- sec-22: (Nematoda Life Stage, in situ reporter) PMID:15338614
- sel-5: (Nematoda Life Stage, in situ reporter) PMID:15338614
- ser-1: (Nematoda Life Stage, in situ reporter) PMID:15654117; (Nematoda Life Stage, in situ reporter) PMID:16291940
- ser-5: (Nematoda Life Stage, in situ reporter) PMID:17082916; (Nematoda Life Stage, in situ reporter) PMID:25594177
- ser-7: (Nematoda Life Stage, in situ reporter) PMID:16204223
- set-1: (Nematoda Life Stage, in situ reporter) PMID:15338614
- set-17: (Nematoda Life Stage, in situ reporter) PMID:11997343
- set-18: (Nematoda Life Stage, in situ reporter) PMID:17848203
- sft-4: (Nematoda Life Stage, in situ reporter) PMID:15338614
- sftb-2: (Nematoda Life Stage, in situ reporter) PMID:15338614
- sgca-1: (Nematoda Life Stage, in situ reporter) PMID:17848203
- sgcb-1: (Nematoda Life Stage, in situ reporter) PMID:16480708; (Nematoda Life Stage, in situ reporter) PMID:17848203
- shc-1 (SHC-transforming protein homolog 1): (Nematoda Life Stage, in situ reporter) PMID:18832074; (Nematoda Life Stage, in situ reporter) PMID:15338614
- shl-1: (Nematoda Life Stage, in situ reporter) PMID:16899454
- siah-1: (Nematoda Life Stage, in situ reporter) PMID:15338614
- sir-2.2: (Nematoda Life Stage, in situ reporter) PMID:15338614
- skat-1: (Nematoda Life Stage, in situ reporter) PMID:24204312
- skp-1: (Nematoda Life Stage, in situ reporter) PMID:12084813
- skr-5: (Nematoda Life Stage, in situ reporter) PMID:21673654
- slc-5A12: (Nematoda Life Stage, in situ reporter) PMID:15338614
- slo-1: (Nematoda Life Stage, in situ reporter) PMID:20700105; (Nematoda Life Stage, immunohistochemistry) PMID:11738032
- slo-2 (RCK N-terminal domain-containing protein): (Nematoda Life Stage, in situ reporter) PMID:10903569; (Nematoda Life Stage, in situ reporter) PMID:15338614
- sma-2: (Nematoda Life Stage, in situ reporter) PMID:15338614
- smim-14: (Nematoda Life Stage, in situ reporter) PMID:24098140
- smn-1: (Nematoda Life Stage, in situ reporter) PMID:10545592
- smo-1 (Small ubiquitin-related modifier): (Nematoda Life Stage, in situ reporter) PMID:15338614
- smp-1: (Nematoda Life Stage, in situ reporter) PMID:11959817
- sms-1: (Nematoda Life Stage, in situ reporter) PMID:27711049
- snap-1: (Nematoda Life Stage, in situ reporter) PMID:15338614
- snb-1: (Nematoda Life Stage, in situ reporter) PMID:15338614
- snf-6: (Nematoda Life Stage, in situ reporter) PMID:15318222
- soap-1: (Nematoda Life Stage, in situ reporter) PMID:15338614
- soc-2: (Nematoda Life Stage, in situ reporter) PMID:15338614
- sod-3: (Nematoda Life Stage, in situ reporter) PMID:23312285
- sorb-1 (SH3 domain-containing protein;Sorbin and SH3 domain-containing protein 1 homolog): (Nematoda Life Stage, in situ reporter) PMID:28978740
- spin-1: (Nematoda Life Stage, in situ reporter) PMID:15338614
- sqst-1: (Nematoda Life Stage, in situ reporter) PMID:15338614
- sra-13: (Nematoda Life Stage, in situ reporter) PMID:12736202; (Nematoda Life Stage, in situ reporter) PMID:15338614
- srab-5: (Nematoda Life Stage, in situ reporter) PMID:15338614
- srb-16 (Serpentine receptor class beta-16): (Nematoda Life Stage, in situ reporter) PMID:28662030; (Nematoda Life Stage, in situ reporter) PMID:15338614
- sre-56: (Nematoda Life Stage, in situ reporter) PMID:15338614
- sri-19 (Serpentine Receptor, class H): (Nematoda Life Stage, in situ reporter) PMID:17848203
- sri-5: (Nematoda Life Stage, in situ reporter) PMID:29293491
- srj-13: (Nematoda Life Stage, in situ reporter) PMID:29293491
- srpa-68: (Nematoda Life Stage, in situ reporter) PMID:15338614
- srsx-12: (Nematoda Life Stage, in situ reporter) PMID:29293491
- srx-1: (Nematoda Life Stage, in situ reporter) PMID:29293491
- stn-1: (Nematoda Life Stage, in situ reporter) PMID:14499607; (Nematoda Life Stage, in situ reporter) PMID:15338614
- str-114: (Nematoda Life Stage, in situ reporter) PMID:29293491
- str-247: (Nematoda Life Stage, in situ reporter) PMID:29293491
- str-262: (Nematoda Life Stage, in situ reporter) PMID:29293491
- sucg-1: (Nematoda Life Stage, in situ reporter) PMID:15338614
- sulp-7: (Nematoda Life Stage, in situ reporter) PMID:15814591
- sup-10: (Nematoda Life Stage, in situ reporter) PMID:14534247; (Nematoda Life Stage, in situ reporter) PMID:24586202
- sup-12: (Nematoda Life Stage, in situ reporter) PMID:15338614
- sup-18 (Iodotyrosine dehalogenase 1 homolog): (Nematoda Life Stage, in situ reporter) PMID:24586202
- sup-9: (Nematoda Life Stage, in situ reporter) PMID:14534247
- swan-2: (Nematoda Life Stage, in situ reporter) PMID:15338614
- syf-1: (Nematoda Life Stage, in situ reporter) PMID:15338614
- syf-3: (Nematoda Life Stage, in situ reporter) PMID:15338614
- syg-1: (Nematoda Life Stage, in situ reporter) PMID:19341471
- syg-2: (Nematoda Life Stage, in situ reporter) PMID:19341471
- T01H3.3: (Nematoda Life Stage, in situ reporter) PMID:11997343
- T03G6.3: (adult Ce, in situ reporter) PMID:20226563; (larva Ce, in situ reporter) PMID:20226563
- T04A6.1: (Nematoda Life Stage, in situ reporter) PMID:17848203; (Nematoda Life Stage, in situ reporter) PMID:15338614
- T10B11.6: (Nematoda Life Stage, in situ reporter) PMID:15338614; (Nematoda Life Stage, in situ reporter) PMID:21611156
- T12D8.9: (Nematoda Life Stage, in situ reporter) PMID:17848203
- T14B1.1: (Nematoda Life Stage, in situ reporter) PMID:16458514
- T22C1.6 (Transport and Golgi organization protein 1 homolog): (Nematoda Life Stage, in situ reporter) PMID:21611156; (Nematoda Life Stage, in situ reporter) PMID:15338614
- T22D1.3 (CBS domain-containing protein;Inosine-5'-monophosphate dehydrogenase): (Nematoda Life Stage, in situ reporter) PMID:15338614
- T23B12.6 (BTB domain-containing protein): (Nematoda Life Stage, in situ reporter) PMID:15338614
- T26C12.1: (Nematoda Life Stage, in situ reporter) PMID:15338614
- T28B8.1: (Nematoda Life Stage, in situ reporter) PMID:17284674
- T28D9.1: (Nematoda Life Stage, in situ reporter) PMID:15338614
- tag-18: (Nematoda Life Stage, in situ reporter) PMID:15338614
- tag-196: (Nematoda Life Stage, in situ reporter) PMID:15338614
- tag-243: (Nematoda Life Stage, in situ reporter) PMID:15338614
- tag-348: (Nematoda Life Stage, in situ reporter) PMID:17848203
- tag-52: (Nematoda Life Stage, in situ reporter) PMID:15338614
- tatn-1: (Nematoda Life Stage, in situ reporter) PMID:15338614
- tax-6: (Nematoda Life Stage, immunohistochemistry) PMID:12221132; (Nematoda Life Stage, in situ reporter) PMID:12221132; 1 more
- tba-9: (Nematoda Life Stage, in situ reporter) PMID:20421600
- tbb-4: (Nematoda Life Stage, in situ reporter) PMID:20421600
- tbc-10: (Nematoda Life Stage, in situ reporter) PMID:15338614
- tceb-3: (Nematoda Life Stage, in situ reporter) PMID:15338614
- ten-1: (Nematoda Life Stage, in situ reporter) PMID:20497576; (Nematoda Life Stage, in situ reporter) PMID:15936327
- tent-5: (Nematoda Life Stage, in situ reporter) PMID:15338614
- tes-1: (Nematoda Life Stage, in situ reporter) PMID:15338614
- tli-1: (Nematoda Life Stage, in situ reporter) PMID:15338614
- tmc-1 (Transmembrane channel-like protein 1): (Nematoda Life Stage, expression assay) PMID:29395910
- tmc-2 (TMC domain-containing protein;Transmembrane channel-like protein 2): (Nematoda Life Stage, in situ reporter) PMID:32550350
- tmed-10: (Nematoda Life Stage, in situ reporter) PMID:15338614
- tmem-184 (Transmembrane protein 184B): (Nematoda Life Stage, in situ reporter) PMID:11997343
- tmie-1: (Nematoda Life Stage, in situ reporter) PMID:15338614; (Nematoda Life Stage, in situ reporter) PMID:21611156; 2 more
- tni-1: (Nematoda Life Stage, in situ reporter) PMID:23229311
- tni-3 (Troponin I 3): (Nematoda Life Stage, RNA in situ) PMID:14747334; (Nematoda Life Stage, in situ reporter) PMID:21611156; 2 more
- tns-1: (Nematoda Life Stage, in situ reporter) PMID:15338614; (Nematoda Life Stage, in situ reporter) PMID:21611156
- tnt-2: (Nematoda Life Stage, in situ reporter) PMID:15338614
- toe-4: (Nematoda Life Stage, in situ reporter) PMID:15338614
- tpa-1: (Nematoda Life Stage, in situ reporter) PMID:15338614
- tps-2: (Nematoda Life Stage, in situ reporter) PMID:15338614
- tre-2: (Nematoda Life Stage, in situ reporter) PMID:15338614
- trim-21: (L1 larva Ce, in situ reporter) PMID:35929733
- trp-1: (Nematoda Life Stage, in situ reporter) PMID:7581455; (Nematoda Life Stage, in situ reporter) PMID:9334401
- trx-2: (Nematoda Life Stage, in situ reporter) PMID:22220943
- tsg-101: (Nematoda Life Stage, in situ reporter) PMID:15338614
- tsn-1: (Nematoda Life Stage, in situ reporter) PMID:15338614
- ttc-4 (Cns1/TTC4 wheel domain-containing protein): (Nematoda Life Stage, in situ reporter) PMID:15338614
- ttn-1: (Nematoda Life Stage, in situ reporter) PMID:15338614
- ttyh-1: (Nematoda Life Stage, in situ reporter) PMID:15338614
- twf-2: (adult Ce, in situ reporter) PMID:20226563; (Nematoda Life Stage, in situ reporter) PMID:15338614
- tyra-3: (Nematoda Life Stage, in situ reporter) PMID:15338614; (Nematoda Life Stage, in situ reporter) PMID:18057198
- uaf-2 (RNA-binding protein;Splicing factor U2AF 35 kDa subunit): (Nematoda Life Stage, in situ reporter) PMID:15338614
- ubc-25: (Nematoda Life Stage, in situ reporter) PMID:12763049
- ucr-2.2: (Nematoda Life Stage, in situ reporter) PMID:15338614
- ufm-1: (Nematoda Life Stage, in situ reporter) PMID:15338614
- ugt-29: (Nematoda Life Stage, in situ reporter) PMID:27273550
- uig-1: (Nematoda Life Stage, in situ reporter) PMID:15338614; (Nematoda Life Stage, in situ reporter) PMID:16055082
- unc-1: (Nematoda Life Stage, in situ reporter) PMID:10581275; (Nematoda Life Stage, in situ reporter) PMID:17658257
- unc-103: (Nematoda Life Stage, in situ reporter) PMID:15280551; (Nematoda Life Stage, in situ reporter) PMID:16399684
- unc-112: (Nematoda Life Stage, in situ reporter) PMID:10893272
- unc-120: (adult Ce, in situ reporter) PMID:17142668; (larva Ce, in situ reporter) PMID:17142668
- unc-15: (Nematoda Life Stage, immunohistochemistry) PMID:3320053
- unc-22: (Nematoda Life Stage, in situ reporter) PMID:28428253
- unc-26: (Nematoda Life Stage, in situ reporter) PMID:15338614
- unc-27: (Nematoda Life Stage, immunohistochemistry) PMID:15743415; (Nematoda Life Stage, in situ reporter) PMID:15743415; 1 more
- unc-31: (Nematoda Life Stage, in situ reporter) PMID:17553987
- unc-36 (Voltage-dependent calcium channel unc-36): (Nematoda Life Stage, in situ reporter) PMID:16838374
- unc-45: (Nematoda Life Stage, in situ reporter) PMID:10098931; (Nematoda Life Stage, in situ reporter) PMID:10648570
- unc-50: (Nematoda Life Stage, in situ reporter) PMID:17853888
- unc-52: (Nematoda Life Stage, in situ reporter) PMID:15338614
- unc-54: (Nematoda Life Stage, immunohistochemistry) PMID:11997343
- unc-59: (L3 larva Ce, expression assay) PMID:32550451; (L4 larva Ce, expression assay) PMID:32550451
- unc-6: (Nematoda Life Stage, in situ reporter) PMID:15338614
- unc-62: (Nematoda Life Stage, in situ reporter) PMID:23586691; (Nematoda Life Stage, in situ reporter) PMID:19643105
- unc-63: (Nematoda Life Stage, in situ reporter) PMID:15280391; (Nematoda Life Stage, in situ reporter) PMID:15338614
- unc-68: (Nematoda Life Stage, immunohistochemistry) PMID:12421563; (Nematoda Life Stage, in situ reporter) PMID:9730981
- unc-70: (Nematoda Life Stage, in situ reporter) PMID:15338614
- unc-73: (Nematoda Life Stage, in situ reporter) PMID:16140983
- unc-78: (Nematoda Life Stage, in situ reporter) PMID:15338614
- unc-80: (Nematoda Life Stage, in situ reporter) PMID:17825559; (Nematoda Life Stage, in situ reporter) PMID:18336069
- unc-83: (Nematoda Life Stage, in situ reporter) PMID:15338614
- unc-87: (Nematoda Life Stage, immunohistochemistry) PMID:7929573
- unc-89: (Nematoda Life Stage, in situ reporter) PMID:15313609
- unc-9: (Nematoda Life Stage, in situ reporter) PMID:19621339; (Nematoda Life Stage, in situ reporter) PMID:17658257; 1 more
- unc-93: (Nematoda Life Stage, in situ reporter) PMID:14534247
- unc-94: (Nematoda Life Stage, in situ reporter) PMID:17976644; (Nematoda Life Stage, in situ reporter) PMID:15338614
- unc-95: (Nematoda Life Stage, in situ reporter) PMID:15210732
- unc-97: (Nematoda Life Stage, in situ reporter) PMID:15338614; (Nematoda Life Stage, in situ reporter) PMID:9885243
- unc-98 (Zinc finger protein unc-98): (Nematoda Life Stage, in situ reporter) PMID:17244357; (Nematoda Life Stage, in situ reporter) PMID:12808046
- usp-46: (Nematoda Life Stage, in situ reporter) PMID:21273419
- vab-23: (Nematoda Life Stage, in situ reporter) PMID:21989912
- vang-1 (Vang-like protein): (Nematoda Life Stage, in situ reporter) PMID:21912529
- vha-15: (Nematoda Life Stage, in situ reporter) PMID:15338614
- vha-16: (Nematoda Life Stage, in situ reporter) PMID:15338614
- vha-8: (Nematoda Life Stage, in situ reporter) PMID:15338614
- vig-1: (Nematoda Life Stage, in situ reporter) PMID:15338614
- viln-1: (Nematoda Life Stage, in situ reporter) PMID:15338614
- vps-13A: (Nematoda Life Stage, in situ reporter) PMID:11997343; (Nematoda Life Stage, in situ reporter) PMID:15338614
- vps-2: (Nematoda Life Stage, in situ reporter) PMID:15338614; (Nematoda Life Stage, in situ reporter) PMID:21611156
- vps-22: (Nematoda Life Stage, in situ reporter) PMID:26906413
- vps-25: (Nematoda Life Stage, in situ reporter) PMID:26906413
- vps-36: (Nematoda Life Stage, in situ reporter) PMID:26906413; (Nematoda Life Stage, in situ reporter) PMID:15338614
- vps-37: (Nematoda Life Stage, in situ reporter) PMID:15338614
- vps-45: (Nematoda Life Stage, in situ reporter) PMID:15338614
- vps-52: (Nematoda Life Stage, in situ reporter) PMID:15338614
- vtip-1: (Nematoda Life Stage, in situ reporter) PMID:15338614
- W05F2.4: (Nematoda Life Stage, in situ reporter) PMID:11997343
- W06H8.6: (Nematoda Life Stage, in situ reporter) PMID:17284674
- W08F4.3 (Sigma non-opioid intracellular receptor 1): (Nematoda Life Stage, in situ reporter) PMID:15338614
- wdr-23: (Nematoda Life Stage, in situ reporter) PMID:15338614
- wdr-5.2: (Nematoda Life Stage, in situ reporter) PMID:15338614
- wts-1: (Nematoda Life Stage, in situ reporter) PMID:15338614
- wwp-1: (Nematoda Life Stage, in situ reporter) PMID:16049479
- xbx-6 (Protein lifeguard 1-like): (Nematoda Life Stage, in situ reporter) PMID:15338614
- Y102A11A.2: (Nematoda Life Stage, in situ reporter) PMID:15338614
- Y37E11B.5: (Nematoda Life Stage, in situ reporter) PMID:15338614
- Y38E10A.2: (Nematoda Life Stage, in situ reporter) PMID:15338614
- Y41D4A.4: (Nematoda Life Stage, in situ reporter) PMID:15338614
- Y47G6A.7: (Nematoda Life Stage, in situ reporter) PMID:15338614
- Y48C3A.1: (Nematoda Life Stage, in situ reporter) PMID:15338614
- Y54G2A.18: (Nematoda Life Stage, in situ reporter) PMID:15338614
- Y71F9AL.9 (CUE domain-containing protein): (Nematoda Life Stage, in situ reporter) PMID:15338614
- Y73E7A.3: (Nematoda Life Stage, in situ reporter) PMID:15338614
- yop-1: (Nematoda Life Stage, in situ reporter) PMID:15338614; (Nematoda Life Stage, in situ reporter) PMID:21611156
- ZC506.1: (newly molted young adult hermaphrodite Ce, in situ reporter) PMID:35192599
- zfh-2: (Nematoda Life Stage, in situ reporter) PMID:17244357
- zig-12: (adult Ce, in situ reporter) PMID:20226563
- zig-6: (Nematoda Life Stage, in situ reporter) PMID:17848203
- zig-7: (Nematoda Life Stage, in situ reporter) PMID:17848203
- ZK1128.7: (newly molted young adult hermaphrodite Ce, in situ reporter) PMID:33238119
- ZK512.2: (Nematoda Life Stage, in situ reporter) PMID:15338614
- ZK829.7: (Nematoda Life Stage, in situ reporter) PMID:15338614
- zmp-2: (L4 larva Ce, in situ reporter) PMID:20600277
- ztf-7: (Nematoda Life Stage, in situ reporter) PMID:15338614
- zyx-1: (Nematoda Life Stage, in situ reporter) PMID:37713439; (Nematoda Life Stage, in situ reporter) PMID:15338614

Further genes annotated to more specific terms (20):
kcnl-1, elt-1, rev-1, rbc-1, M60.6, npr-16, unc-40, apx-1, ergi-3, ace-1, dhs-5, dhrr-1, arrd-15, mls-1, gly-18, nkb-1, ser-4, lin-12, unc-53, fbxl-4
